Organism: Mus musculus
Source: RegNetwork

Targets (76):
- Cenph (centromere protein H)
- Mbd2 (methyl-CpG binding domain protein 2)
- Hdac8 (histone deacetylase 8)
- Sall1 (spalt like transcription factor 1)
- Nanog (Nanog homeobox)
- Mta3 (metastasis associated 3)
- Bmi1 (Bmi1 proto-oncogene, polycomb ring finger)
- Yy1 (YY1 transcription factor)
- Tcp1 (t-complex protein 1)
- Zfpm1 (zinc finger protein, multitype 1)
- Ezh2 (enhancer of zeste 2 polycomb repressive complex 2 subunit)
- Cbx5 (chromobox 5)
- Pou5f1 (POU domain, class 5, transcription factor 1)
- Ruvbl1 (RuvB-like AAA ATPase 1)
- Sap30 (Sin3A associated protein 30)
- Zfp217 (zinc finger protein 217)
- Hdac2 (histone deacetylase 2)
- Cenpu (centromere protein U)
- Pcgf6 (polycomb group ring finger 6)
- Rsf1 (remodeling and spacing factor 1)
- Hdac6 (histone deacetylase 6)
- Hdac10 (histone deacetylase 10)
- Tcf3 (transcription factor 3)
- Satb2 (special AT-rich sequence binding protein 2)
- Pcgf1 (polycomb group ring finger 1)
- Cbx4 (chromobox 4)
- Mta1 (metastasis associated 1)
- Sox2 (SRY (sex determining region Y)-box 2)
- Phf12 (PHD finger protein 12)
- Phc2 (polyhomeotic 2)
- Itgb3bp (integrin beta 3 binding protein (beta3-endonexin))
- Hdac4 (histone deacetylase 4)
- Cenpa (centromere protein A)
- Dhx15 (DEAH-box helicase 15)
- Tet1 (tet methylcytosine dioxygenase 1)
- Suds3 (suppressor of defective silencing 3 homolog (S. cerevisiae))
- Mis18bp1 (MIS18 binding protein 1)
- Cbx2 (chromobox 2)
- Cenpi (centromere protein I)
- Ing2 (inhibitor of growth family, member 2)
- Uba2 (ubiquitin-like modifier activating enzyme 2)
- Rbbp4 (retinoblastoma binding protein 4, chromatin remodeling factor)
- Hdac11 (histone deacetylase 11)
- L3mbtl2 (L3MBTL2 polycomb repressive complex 1 subunit)
- Knl1 (kinetochore scaffold 1)
- Mta2 (metastasis-associated gene family, member 2)
- Cenpo (centromere protein O)
- Tfcp2l1 (transcription factor CP2-like 1)
- Hspd1 (heat shock protein 1 (chaperonin))
- Suz12 (SUZ12 polycomb repressive complex 2 subunit)
- Morf4l1 (mortality factor 4 like 1)
- Bap1 (Brca1 associated protein 1)
- Phf21a (PHD finger protein 21A)
- Cenpk (centromere protein K)
- Cenpn (centromere protein N)
- Sap18 (Sin3A-associated polypeptide 18)
- Eed (embryonic ectoderm development)
- Ring1 (ring finger protein 1)
- Gatad2a (GATA zinc finger domain containing 2A)
- Ezh1 (enhancer of zeste 1 polycomb repressive complex 2 subunit)
- Cse1l (chromosome segregation 1 like)
- Gata1 (GATA binding protein 1)
- Cenpp (centromere protein P)
- Mbd3 (methyl-CpG binding domain protein 3)
- Tet2 (tet methylcytosine dioxygenase 2)
- Csnk2a1 (casein kinase 2, alpha 1 polypeptide)
- Npm1 (nucleophosmin 1)
- Hdac1 (histone deacetylase 1)
- Suv39h1 (suppressor of variegation 3-9 1)
- Pcna (proliferating cell nuclear antigen)
- Sall4 (spalt like transcription factor 4)
- Hdac7 (histone deacetylase 7)
- Phc1 (polyhomeotic 1)
- Hr (Hr, lysine demethylase and nuclear receptor corepressor)
- Sumo1 (small ubiquitin-like modifier 1)
- Rnf2 (ring finger protein 2)

Regulator: Rbbp7 (retinoblastoma binding protein 7, chromatin remodeling factor)
